GO term: pinocytosis
Species: Homo sapiens
Database: Gene Ontology annotations
Description: An endocytosis process that results in the uptake of liquid material by cells from their external environment; literally 'cell drinking'. Liquid is enclosed in vesicles, called pinosomes, formed by invagination of the plasma membrane.
Identifier: GO:0006907
Synonyms: fluid-phase endocytosis
Parent terms: is a endocytosis
Child terms with annotated genes: macropinocytosis (7)
Aspect: biological process
Evidence codes: IBA biological aspect of ancestor; IDA direct assay; IEA electronic annotation; IMP mutant phenotype; NAS non-traceable author statement

Genes annotated directly (4):
- AHSG (alpha 2-HS glycoprotein): involved in, NAS PMID:12773197
- EHD4 (EH domain containing 4): involved in, IEA
- PPT1 (palmitoyl-protein thioesterase 1): acts upstream of or within, IMP PMID:16542649
- SNX5 (sorting nexin 5): involved in, IDA PMID:18854019; IEA; IBA

Further genes annotated to more specific terms (7):
MAPKAPK3, KCNN4, DOCK2, PYCARD, MAPKAPK2, CARMIL1, SNX33
